CP-724714
Homo sapiens, Probes & Drugs

Targets (7):
- CDK19 (cyclin dependent kinase 19): biochemical pActivity 5.96
- CDK8 (cyclin dependent kinase 8): biochemical pActivity 5.64
- EGFR (epidermal growth factor receptor): biochemical pActivity 6.6; cellular pActivity 5.19
- ERBB2 (erb-b2 receptor tyrosine kinase 2): inhibitor; biochemical pActivity 7.92; cellular pActivity 6.02; drug target
- FECH (ferrochelatase): biochemical pActivity 4.54
- MAP2K5 (mitogen-activated protein kinase kinase 5): biochemical pActivity 5.9
- MKNK2 (MAPK interacting serine/threonine kinase 2): biochemical pActivity 6.08
